Zellweger syndrome
Xenopus tropicalis, Alliance of Genome Resources disease annotations

A peroxisomal biogenesis disorder that is characterized by severe neurologic dysfunction, craniofacial abnormalities, and liver dysfunction, and biochemically by the absence of peroxisome and that has material basis in autosomal recessive inheritance of a mutation in the peroxisome biogenesis factor (PEX) genes.

Identifier: DOID:905
Synonyms: cerebro hepato renal syndrome; cerebrohepatorenal syndrome; congenital iron overload; PBD, ZSS; peroxisome biogenesis disorders, Zellweger syndrome spectrum; Zellweger's syndrome
Parent terms: is a autosomal recessive disease; is a peroxisomal biogenesis disorder; is a syndrome; is a liver disease; is a kidney disease; is a Metabolic Brain Diseases, Inborn; is a Multiple Abnormalities
Child terms with annotated genes: peroxisome biogenesis disorder 1A (1); peroxisome biogenesis disorder 2A (2); peroxisome biogenesis disorder 3A (1); peroxisome biogenesis disorder 4A (1); peroxisome biogenesis disorder 5A (1); peroxisome biogenesis disorder 6A (1); peroxisome biogenesis disorder 7A (1); peroxisome biogenesis disorder 8A (1); peroxisome biogenesis disorder 10A (1); peroxisome biogenesis disorder 11A (1); peroxisome biogenesis disorder 12A (1)
Evidence codes: IEA electronic annotation

Associated genes (10):
- abcd3 (ATP binding cassette subfamily D member 3): implicated via orthology, IEA based on ABCD3 (Hsa)
- nr5a1 (nuclear receptor subfamily 5 group A member 1): implicated via orthology, IEA based on NR5A1 (Hsa)
- pex1 (peroxisomal biogenesis factor 1): implicated via orthology, IEA based on PEX1 (Sce), Pex1 (Dme), Pex1 (Mmu), pex1 (Dre)
- pex11b (peroxisomal biogenesis factor 11 beta): implicated via orthology, IEA based on Pex11b (Mmu)
- pex19 (peroxisomal biogenesis factor 19): implicated via orthology, IEA based on PEX19 (Sce), Pex19 (Dme)
- pex2 (peroxisomal biogenesis factor 2): implicated via orthology, IEA based on pex2 (Dre)
- pex3 (peroxisomal biogenesis factor 3): implicated via orthology, IEA based on Pex3 (Dme)
- pex5 (peroxisomal biogenesis factor 5): implicated via orthology, IEA based on pex5 (Dre)
- phyh (phytanoyl-CoA 2-hydroxylase): implicated via orthology, IEA based on PHYH (Hsa)
- scp2 (sterol carrier protein 2): marker via orthology, IEA based on SCP2 (Hsa)

Further genes annotated to more specific terms (7):
- pex10 (peroxisomal biogenesis factor 10)
- pex12 (peroxisomal biogenesis factor 12)
- pex13 (peroxisomal biogenesis factor 13)
- pex16 (peroxisomal biogenesis factor 16)
- pex26 (peroxisomal biogenesis factor 26)
- pex5l (peroxisomal biogenesis factor 5-like)
- pex6 (peroxisomal biogenesis factor 6)
